RB1CC1 (Homo sapiens): relations recorded in curated interaction databases

RB1CC1 interacts with AAAS (BioGRID) [PMID 34226595]; ACSL1 (BioGRID) [PMID 34226595]; ACTR1A (BioGRID) [PMID 34226595]; AGO2 (BioGRID) [PMID 34226595]; ANKRD26 (BioGRID) [PMID 34226595]; APC (BioGRID) [PMID 34226595]; ATG101 (IntAct/DIP/BioGRID) [PMID 19597335, 20562859, 23392225, 24290141, 25686248, 33961781 and 2 more]; ATG12 (IntAct/BioGRID) [PMID 17353931, 23392225, 35271311]; ATG13 (IntAct/DIP/BioGRID) [PMID 19597335, 20562859, 23262492, 23392225, 23524951, 24290141 and 8 more]; ATG14 (BioGRID) [PMID 28059666]; ATG16L1 (IntAct/DIP/BioGRID) [PMID 20562859, 23262492, 23392225, 24100292, 24954904, 30853401 and 2 more]; ATG4A (BioGRID) [PMID 33961781]; ATG5 (IntAct/DIP/BioGRID) [PMID 23262492, 23392225, 34226595]; ATG9A (BioGRID) [PMID 34369648]; ATP13A1 (BioGRID) [PMID 34226595]; ATP2A2 (BioGRID) [PMID 34226595]; ATP5F1C (BioGRID) [PMID 34226595]; ATXN2L (BioGRID) [PMID 34226595]; AZI2 (BioGRID) [PMID 30853402]; AZIN2 (BioGRID) [PMID 34226595]; BANF1 (BioGRID) [PMID 34226595]; BAP1 (IntAct/BioGRID) [PMID 25640309, 34591877]; BBS4 (BioGRID) [PMID 34226595]; BECN1 (BioGRID) [PMID 28059666]; BLID (IntAct/BioGRID) [PMID 25640309].
RB1CC1 interacts with BRK1 (BioGRID) [PMID 33961781, 34226595]; C9orf72 (IntAct/BioGRID) [PMID 20562859, 27334615, 29950492, 30669939, 34226595]; CALCOCO2 (BioGRID) [PMID 21988832, 30853401, 30853402, 32773036, 34226595]; CANX (BioGRID) [PMID 34226595]; CCDC138 (BioGRID) [PMID 34226595]; CCDC47 (BioGRID) [PMID 34226595]; CCDC8 (BioGRID) [PMID 24711643]; CCPG1 (BioGRID) [PMID 34226595]; CDH1 (BioGRID) [PMID 25468996]; CDK19 (IntAct/BioGRID) [PMID 17353931]; CDK5RAP2 (IntAct) [PMID 35709258]; CEP170 (BioGRID) [PMID 34226595]; CIAPIN1 (BioGRID) [PMID 34226595]; CIC (BioGRID) [PMID 29844126]; CKAP4 (BioGRID) [PMID 34226595]; CLPTM1 (BioGRID) [PMID 34226595]; COP1 (BioGRID) [PMID 23289756]; CREBBP (BioGRID) [PMID 36394358]; CTNNB1 (BioGRID) [PMID 22751121]; CUL3 (BioGRID) [PMID 35563538]; CUX1 (BioGRID) [PMID 34226595]; DAD1 (BioGRID) [PMID 34226595]; DBNL (IntAct/BioGRID) [PMID 17353931]; DDOST (BioGRID) [PMID 34226595]; DDRGK1 (BioGRID) [PMID 34226595].
RB1CC1 interacts with DDX17 (BioGRID) [PMID 34226595]; DDX20 (BioGRID) [PMID 34226595]; DDX21 (BioGRID) [PMID 34226595]; DDX5 (BioGRID) [PMID 34226595]; DDX6 (BioGRID) [PMID 35271311]; DENR (IntAct/BioGRID) [PMID 28514442, 33961781]; DHCR24 (BioGRID) [PMID 34226595]; DHCR7 (BioGRID) [PMID 34226595]; DHX9 (BioGRID) [PMID 34226595]; DISC1 (IntAct) [PMID 31413325]; DLG3 (IntAct/BioGRID) [PMID 26496610]; DNAJC10 (BioGRID) [PMID 34226595]; DPM1 (BioGRID) [PMID 34226595]; DUSP29 (IntAct/BioGRID) [PMID 27880917]; DYNLL1 (BioGRID) [PMID 34226595]; DYRK2 (IntAct/BioGRID) [PMID 23602568]; EBP (BioGRID) [PMID 34226595]; EDEM1 (BioGRID) [PMID 32423001]; EGLN3 (IntAct) [PMID 17986458]; EIF3D (BioGRID) [PMID 34226595]; EIF4A3 (BioGRID) [PMID 34226595]; EMC1 (BioGRID) [PMID 34226595]; EMC2 (BioGRID) [PMID 34226595]; EMC3 (BioGRID) [PMID 34226595]; EMD (BioGRID) [PMID 34226595].
RB1CC1 interacts with ENTR1 (BioGRID) [PMID 34226595]; EPSTI1 (IntAct/BioGRID) [PMID 25640309]; ERCC6L (IntAct/BioGRID) [PMID 17353931]; ERLIN2 (BioGRID) [PMID 34226595]; ERRFI1 (IntAct/BioGRID) [PMID 25640309]; ESYT1 (BioGRID) [PMID 34226595]; ETAA1 (BioGRID) [PMID 34226595]; EXOC1 (BioGRID) [PMID 21241894]; EZH2 (BioGRID) [PMID 27634302]; FAF2 (BioGRID) [PMID 34226595]; FAM221B (IntAct/BioGRID) [PMID 28514442, 33961781]; FDFT1 (BioGRID) [PMID 34226595]; FKBP8 (BioGRID) [PMID 34226595]; FLAD1 (BioGRID) [PMID 34226595]; FOXO1 (BioGRID) [PMID 36964488]; GABARAP (IntAct/BioGRID) [PMID 20562859, 23043107, 28253953]; GABARAPL1 (BioGRID) [PMID 23043107, 28253953]; GABARAPL2 (BioGRID) [PMID 28253953]; GARRE1 (BioGRID) [PMID 34226595]; GEMIN5 (BioGRID) [PMID 34226595]; GLCE (IntAct/BioGRID) [PMID 25640309]; GNPAT (BioGRID) [PMID 34226595]; GREB1 (IntAct/BioGRID) [PMID 25640309]; HACD3 (BioGRID) [PMID 34226595]; HBP1 (IntAct/BioGRID) [PMID 25640309].
RB1CC1 interacts with HDAC1 (IntAct/BioGRID) [PMID 31980649, 34709266]; HERC2 (BioGRID) [PMID 34226595]; HLA-C (BioGRID) [PMID 34226595]; HLA-H (BioGRID) [PMID 34226595]; HM13 (BioGRID) [PMID 34226595]; HNRNPA2B1 (IntAct) [PMID 20562859]; HNRNPF (BioGRID) [PMID 34226595]; HNRNPM (BioGRID) [PMID 34226595]; HNRNPU (BioGRID) [PMID 34226595]; HNRNPUL1 (BioGRID) [PMID 34226595]; HSBP1 (IntAct/BioGRID) [PMID 20562859, 34226595]; HSD17B12 (BioGRID) [PMID 34226595]; HSP90AA1 (BioGRID) [PMID 34226595]; HSP90AB1 (BioGRID) [PMID 34226595]; HSP90B1 (IntAct/BioGRID) [PMID 30021884]; HSPA12A (BioGRID) [PMID 33957083, 33961781]; HUWE1 (IntAct/BioGRID) [PMID 26496610]; IARS1 (BioGRID) [PMID 34226595]; IDH2 (BioGRID) [PMID 34226595]; IGF2BP3 (BioGRID) [PMID 34226595]; IKBIP (BioGRID) [PMID 34226595]; IL13RA2 (IntAct/BioGRID) [PMID 25640309]; IL24 (IntAct/BioGRID) [PMID 25640309]; ILVBL (BioGRID) [PMID 34226595]; INA (BioGRID) [PMID 34226595].
RB1CC1 interacts with IRS4 (BioGRID) [PMID 34226595]; ITIH5 (IntAct/BioGRID) [PMID 25640309]; ITPR3 (BioGRID) [PMID 34226595]; KDM1A (BioGRID) [PMID 34709266]; KRT17 (BioGRID) [PMID 29859926]; KRT18 (BioGRID) [PMID 34226595]; KRT19 (BioGRID) [PMID 34226595]; KTN1 (BioGRID) [PMID 34226595]; LARP1 (BioGRID) [PMID 34226595]; LARP4B (BioGRID) [PMID 34226595]; LARS1 (BioGRID) [PMID 34226595]; LBR (BioGRID) [PMID 34226595]; LEMD3 (BioGRID) [PMID 34226595]; LMAN1 (BioGRID) [PMID 34226595]; LMAN2 (BioGRID) [PMID 34226595]; LONP2 (IntAct/BioGRID) [PMID 20562859, 34226595]; LRRC59 (BioGRID) [PMID 34226595]; LYPD3 (IntAct/BioGRID) [PMID 25640309]; MADD (IntAct/BioGRID) [PMID 25640309]; MAP1LC3A (IntAct/DIP/BioGRID) [PMID 24290141, 28253953]; MAP1LC3B (IntAct/DIP/BioGRID) [PMID 24290141, 28253953]; MAP1LC3C (IntAct/DIP/BioGRID) [PMID 20562859, 24290141, 28253953]; MAP3K11 (BioGRID) [PMID 36736316]; MAP3K5 (BioGRID) [PMID 17015619]; MAP4 (IntAct) [PMID 20562859].
RB1CC1 interacts with MARS1 (BioGRID) [PMID 34226595]; MAST3 (BioGRID) [PMID 36736316]; MDN1 (BioGRID) [PMID 34226595]; MECOM (BioGRID) [PMID 23858473]; MIB1 (BioGRID) [PMID 34226595]; MKRN2 (BioGRID) [PMID 34226595]; MLEC (BioGRID) [PMID 34226595]; MOB4 (IntAct/BioGRID) [PMID 17353931]; MOV10 (BioGRID) [PMID 34226595]; MRC2 (IntAct/BioGRID) [PMID 25640309]; MTMR4 (IntAct/BioGRID) [PMID 25659891, 27880917, 34226595]; NANOG (BioGRID) [PMID 26687479]; NBR1 (BioGRID) [PMID 33545068, 34226595, 34471133]; NCBP1 (BioGRID) [PMID 34226595]; NCLN (BioGRID) [PMID 34226595]; NEURL4 (BioGRID) [PMID 34226595]; NFS1 (IntAct) [PMID 20562859]; NFX1 (BioGRID) [PMID 31059266]; NRBF2 (BioGRID) [PMID 28059666]; NSD3 (IntAct/BioGRID) [PMID 25640309]; NUBP1 (BioGRID) [PMID 34226595]; NUFIP2 (BioGRID) [PMID 34226595]; OFD1 (IntAct/BioGRID) [PMID 33368531, 34226595]; OPTN (BioGRID) [PMID 31723608]; OSBPL8 (BioGRID) [PMID 34226595].
RB1CC1 interacts with PABPC1 (BioGRID) [PMID 34226595]; PABPC4 (BioGRID) [PMID 34226595]; PAGE4 (BioGRID) [PMID 32698014]; PARP1 (BioGRID) [PMID 34226595]; PCM1 (BioGRID) [PMID 34226595]; PGRMC1 (BioGRID) [PMID 34226595]; PHF21A (BioGRID) [PMID 34709266]; PIGS (BioGRID) [PMID 34226595]; PIGT (BioGRID) [PMID 34226595]; PINK1 (BioGRID) [PMID 23885119]; PIPSL (BioGRID) [PMID 33961781]; PKN1 (BioGRID) [PMID 35271311]; PLK1 (IntAct) [PMID 20562859]; POLR1E (IntAct) [PMID 17353931]; PPP1CA (BioGRID) [PMID 34226595]; PPP1R12A (BioGRID) [PMID 35670107]; PRKAA2 (IntAct/BioGRID) [PMID 20562859]; PRKAB2 (IntAct/BioGRID) [PMID 20562859]; PRMT1 (BioGRID) [PMID 34728620]; PRRC2C (BioGRID) [PMID 34226595]; PSMA2 (BioGRID) [PMID 34226595]; PSMA5 (BioGRID) [PMID 34226595]; PSMA6 (BioGRID) [PMID 34226595]; PSMB2 (BioGRID) [PMID 34226595]; PSMC3 (BioGRID) [PMID 34226595].
RB1CC1 interacts with PSMC3IP (IntAct/BioGRID) [PMID 25640309]; PSMC5 (BioGRID) [PMID 34226595]; PSMC6 (BioGRID) [PMID 34226595]; PSMD3 (BioGRID) [PMID 34226595]; PTBP3 (IntAct) [PMID 22575643]; PTCH1 (BioGRID) [PMID 29453315]; PTK2 (BioGRID/HPRD) [PMID 10769033]; PTK2B (BioGRID/HPRD) [PMID 10769033]; PTRH2 (BioGRID) [PMID 34226595]; RBM14 (BioGRID) [PMID 34226595]; RBMX (IntAct/BioGRID) [PMID 20562859, 34226595]; RCOR1 (BioGRID) [PMID 34709266]; RET (BioGRID) [PMID 34226595]; RIGI (BioGRID) [PMID 32513696]; RIPK4 (BioGRID) [PMID 26972000]; RNF111 (BioGRID) [PMID 21795712]; RNF20 (IntAct/BioGRID) [PMID 25640309]; RPA1 (IntAct/BioGRID) [PMID 20562859, 34226595]; RPA2 (IntAct/BioGRID) [PMID 20562859, 34226595]; RPA3 (BioGRID) [PMID 34226595]; RPL10 (BioGRID) [PMID 34226595]; RPL10A (BioGRID) [PMID 34226595]; RPL13 (BioGRID) [PMID 34226595]; RPL13A (BioGRID) [PMID 34226595]; RPL14 (BioGRID) [PMID 34226595].
RB1CC1 interacts with RPL17 (BioGRID) [PMID 34226595]; RPL21 (BioGRID) [PMID 34226595]; RPL24 (BioGRID) [PMID 34226595]; RPL27 (BioGRID) [PMID 34226595]; RPL27A (BioGRID) [PMID 34226595]; RPL28 (BioGRID) [PMID 34226595]; RPL3 (BioGRID) [PMID 34226595]; RPL37A (BioGRID) [PMID 34226595]; RPL4 (BioGRID) [PMID 34226595]; RPL8 (BioGRID) [PMID 34226595]; RPLP1 (BioGRID) [PMID 34226595]; RPLP2 (BioGRID) [PMID 34226595]; RPN1 (BioGRID) [PMID 34226595]; RPN2 (BioGRID) [PMID 34226595]; RPS13 (BioGRID) [PMID 34226595]; RPS2 (BioGRID) [PMID 34226595]; RPS23 (BioGRID) [PMID 34226595]; RPS27L (BioGRID) [PMID 34226595]; RPS3 (BioGRID) [PMID 34226595]; RPS3A (BioGRID) [PMID 34226595]; RPS4X (BioGRID) [PMID 34226595]; RPS9 (BioGRID) [PMID 34226595]; RPTOR (BioGRID) [PMID 25940091]; RRBP1 (BioGRID) [PMID 34226595]; RYBP (IntAct/BioGRID) [PMID 34316702].
RB1CC1 interacts with SAFB (IntAct/BioGRID) [PMID 20562859, 34226595]; SAFB2 (IntAct/BioGRID) [PMID 20562859, 34226595]; SCAMP3 (BioGRID) [PMID 34226595]; SCD (BioGRID) [PMID 34226595]; SCFD1 (BioGRID) [PMID 34226595]; SEC11A (BioGRID) [PMID 34226595]; SEC16A (BioGRID) [PMID 34226595]; SEC22B (BioGRID) [PMID 34226595]; SEC61A1 (BioGRID) [PMID 34226595]; SEC63 (BioGRID) [PMID 34226595]; SESN2 (IntAct/BioGRID) [PMID 25040165]; SGO1 (IntAct/BioGRID) [PMID 26496610]; SGTB (IntAct/BioGRID) [PMID 26496610]; SH3GL1 (IntAct) [PMID 20562859]; SKI (BioGRID) [PMID 21795712]; SKIL (BioGRID) [PMID 21795712]; SLFN11 (BioGRID) [PMID 34226595]; SMARCB1 (BioGRID) [PMID 20614030, 21637919]; SMC1A (BioGRID) [PMID 34226595]; SMCR8 (IntAct/BioGRID) [PMID 20562859, 34226595]; SNAP91 (BioGRID) [PMID 33961781]; SNRPA1 (BioGRID) [PMID 34226595]; SOAT1 (BioGRID) [PMID 34226595]; SQSTM1 (BioGRID) [PMID 30853400, 33545068, 34226595]; SRSF10 (BioGRID) [PMID 34226595].
RB1CC1 interacts with SRSF7 (BioGRID) [PMID 34226595]; SRSF9 (BioGRID) [PMID 34226595]; SSBP1 (BioGRID) [PMID 34226595]; SSR3 (BioGRID) [PMID 34226595]; SSR4 (BioGRID) [PMID 34226595]; STAMBP (BioGRID) [PMID 32453962]; STAT3 (BioGRID) [PMID 34226595]; STK33 (BioGRID) [PMID 36736316]; STT3A (BioGRID) [PMID 34226595]; STT3B (BioGRID) [PMID 34226595]; SURF4 (BioGRID) [PMID 34226595]; SYCE3 (IntAct/BioGRID) [PMID 28514442, 33961781]; SYN1 (IntAct/BioGRID) [PMID 25640309]; SYNCRIP (BioGRID) [PMID 34226595]; TACC1 (IntAct/BioGRID) [PMID 26496610]; TAF1 (BIND) [PMID 12808131]; TAX1BP1 (BioGRID) [PMID 30853402, 34226595]; TBC1D32 (IntAct) [PMID 20562859]; TBK1 (IntAct/BioGRID) [PMID 20562859, 30853401, 34226595]; TBKBP1 (IntAct/BioGRID) [PMID 21903422, 30853402, 34226595]; TCEAL4 (IntAct/BioGRID) [PMID 26496610]; TECR (BioGRID) [PMID 34226595]; THRSP (IntAct/BioGRID) [PMID 25640309]; TIPARP (BioGRID) [PMID 35439318]; TMED10 (BioGRID) [PMID 34226595].
RB1CC1 interacts with TMEM33 (BioGRID) [PMID 34226595]; TMEM43 (BioGRID) [PMID 34226595]; TMF1 (BioGRID) [PMID 34226595]; TMPO (BioGRID) [PMID 34226595]; TNIP1 (BioGRID) [PMID 36898370]; TNRC6A (BioGRID) [PMID 34226595]; TNRC6B (BioGRID) [PMID 34226595]; TOPORS (BioGRID) [PMID 34226595]; TP53 (IntAct/BioGRID) [PMID 20614030, 21775823]; TP53BP1 (BioGRID) [PMID 34226595]; TRA2A (BioGRID) [PMID 34226595]; TRA2B (BioGRID) [PMID 34226595]; TRAF1 (IntAct/BioGRID) [PMID 28514442, 33961781]; TRAF2 (BioGRID) [PMID 17015619]; TRIM21 (BioGRID) [PMID 32460013]; TRIM25 (BioGRID) [PMID 29117863]; TRIM27 (BioGRID) [PMID 34226595, 35670107]; TRIM33 (IntAct) [PMID 20562859]; TRIM4 (BioGRID) [PMID 34226595]; TRIM5 (BioGRID) [PMID 35545034]; TRIM67 (BioGRID) [PMID 36215168]; TSC22D1 (IntAct) [PMID 17353931]; TUBB (BioGRID) [PMID 34226595]; TUBG1 (BioGRID) [PMID 34226595]; TUBG2 (BioGRID) [PMID 34226595].
RB1CC1 interacts with TWNK (BioGRID) [PMID 34226595]; UBC (BioGRID) [PMID 22751121]; UFL1 (BioGRID) [PMID 32807901, 34226595]; ULK1 (IntAct/DIP/BioGRID) [PMID 20562859, 21460634, 23392225, 23524951, 24290141, 25686248 and 9 more]; ULK2 (IntAct/BioGRID) [PMID 20562859, 34226595]; UMPS (IntAct/BioGRID) [PMID 25640309]; UPF1 (BioGRID) [PMID 34226595]; USP28 (BioGRID) [PMID 34226595]; VAPA (IntAct/BioGRID) [PMID 28514442, 33961781, 34226595, 35271311]; VAPB (IntAct/BioGRID) [PMID 26186194, 28514442, 33961781, 34226595]; VCP (BioGRID) [PMID 34226595]; VHL (IntAct/BioGRID) [PMID 17986458]; VIM (BioGRID) [PMID 34226595]; VPS45 (IntAct/BioGRID) [PMID 25640309]; VRK3 (BioGRID) [PMID 34226595]; WASHC3 (IntAct/BioGRID) [PMID 20562859, 28514442, 33961781]; WDR41 (IntAct/BioGRID) [PMID 20562859, 34226595]; WIF1 (IntAct/BioGRID) [PMID 25640309]; WIPI2 (IntAct) [PMID 20562859]; YLPM1 (BioGRID) [PMID 20562859]; YTHDC1 (BioGRID) [PMID 34226595]; YTHDF2 (BioGRID) [PMID 34226595]; YWHAB (BioGRID) [PMID 35271311]; YWHAE (BioGRID) [PMID 35271311]; YWHAG (BioGRID) [PMID 35271311].
RB1CC1 interacts with YWHAH (IntAct/BioGRID) [PMID 28514442, 33961781, 35271311]; YWHAZ (BioGRID) [PMID 35271311]; ZCCHC3 (BioGRID) [PMID 34226595]; ZMPSTE24 (BioGRID) [PMID 34226595]; ZRANB1 (BioGRID) [PMID 35944360].
RB1CC1 is in a complex with ATG101 (IntAct/CORUM) [PMID 14681455, 19211835, 19597335, 20056399, 21258367, 21795849 and 2 more]; ATG13 (IntAct/CORUM) [PMID 14681455, 19211835, 19597335, 20056399, 21258367, 21795849 and 3 more]; C9orf72 (CORUM) [PMID 27193190]; SMCR8 (CORUM) [PMID 27193190]; ULK1 (IntAct/CORUM) [PMID 14681455, 19211835, 19597335, 20056399, 21258367, 21795849 and 3 more]; ULK2 (CORUM) [PMID 26921696]; WDR41 (CORUM) [PMID 27193190].